# TBX2-30127528-BE2C-HUMAN-BRAIN-NEUROBLASTOMA

Organism: Homo sapiens
Source: Harmonizome dataset ChEA Transcription Factor Targets 2022
Set type: transcription factor
Association: target gene-transcription factor associations from low-throughput or high-throughput transcription factor functional studies
Measurement: association by data aggregation

Genes (877):
AADAT, ABAT, ABCA12, ABCA2, ABCA3, ABCB8, ABLIM1, ABRAXAS1, ABT1, ACACA, ACAD8, ACOT11, ACTA2, ACTB, ACVR1, ADAMTS1, ADAMTSL2, ADCK1, ADD1, ADGRB3, ADGRD1, ADPRM, ADSS2, AFF1, AKAP12,
ALCAM, ALOXE3, AMFR, ANAPC16, ANG, ANKRD10, ANKRD18A, ANKRD37, ANO1, ANO3, AOPEP, AP2A2, AP2S1, APEH, APMAP, ARFGEF2, ARFRP1, ARHGDIA, ARHGEF10L, ARHGEF12, ARHGEF28, ARID3A, ARID5B, ARL14EP, ARL8B,
ARPC2, ARPC4-TTLL3, ARRDC3, ARRDC4, ARSG, ART4, ASIC4, ATF6, ATF7IP, ATG12, ATP10D, ATXN10, AUNIP, AURKAIP1, AVPI1, AXIN1, AZF1, B3GLCT, B3GNT4, BACH1, BAG3, BANP, BAZ2B, BCAR1, BCAS3,
BCAT1, BCAT2, BCL2L1, BCL2L13, BDNF, BEND3, BFSP2, BICC1, BICD2, BIN1, BIRC5, BIVM, BMF, BMX, BOD1, BOLA1, BRD9, BRMS1L, BRWD1, BSG, BTRC, BZW2, CA11, CACNA2D1, CALCOCO1,
CALHM2, CALR3, CAPN10, CAPN5, CAPS2, CARD19, CARS2, CASD1, CATSPER3, CATSPERE, CATSPERG, CBFA2T2, CBFA2T3, CBX3, CBX4, CBX8, CCDC146, CCDC68, CCDC71L, CCDC88C, CCDC90B, CCNB3, CCND1, CD200R1, CD36,
CDC40, CDK15, CDK5, CDK5RAP2, CDON, CEP112, CEP126, CGN, CHCHD3, CHD2, CHD3, CHD9, CHMP4A, CHRNA3, CHRNA9, CHST8, CISD3, CIZ1, CLASP1, CLCN5, CLDN12, CLK2, CLK3, CLPB, CLVS1,
CNN3, CNOT10, CNOT2, CNOT3, CNTN4, COL10A1, COLEC11, COPS7B, CP, CPLX2, CPOX, CRB1, CRIP2, CRLF3, CROCC, CROT, CSRNP1, CTDP1, CTSB, CTU1, CUBN, CXXC4, CXXC5, CYB561, CYREN,
DAB2IP, DBF4, DBH, DCN, DDX17, DDX23, DDX59, DDX60L, DEFB130A, DEPDC1B, DESI1, DGAT1, DGCR8, DHTKD1, DIABLO, DIMT1, DIPK1A, DLEU7, DMD, DNAAF2, DNAAF3, DNAJA2, DNAJB1, DNAJB4, DNAJB8,
DNM1L, DNM3, DOK4, DPY19L1, DPYS, DRC8, DRD2, DRGX, DSCAML1, DUS3L, DUSP4, DUSP6, DXO, DYNC1I2, DYNLL1, DYNLT3, DYRK4, EBF1, EBLN2, ECHS1, ECI1, EDIL3, EFNA5, EFNB2, EHD1,
EHMT1, EIF2B4, EIF3D, ELAVL4, ELF2, ELOC, EML6, ENC1, ENOX1, ENY2, EPB41, ERC1, ERCC1, ERGIC1, ERP44, ESCO2, ESRRG, ETV1, EVL, EVPL, EXO5, EXOG, EYA1, FAAP20, FADS1,
FAM107B, FAM171B, FAM222A, FAM43A, FANCA, FANCC, FASTKD1, FBXO15, FBXO31, FBXO36, FBXO4, FBXO46, FBXW11, FEM1A, FEN1, FERMT2, FEV, FFAR2, FGL1, FH, FNDC3A, FOXP1, FRAS1, FRMD6, FRS3,
FUBP1, FUT8, FYN, G6PD, GABPB1, GADD45A, GALNT2, GARS1, GATA3, GATB, GBP4, GCN1, GCSAM, GET4, GFRA3, GLUD1, GNPNAT1, GOLGA5, GPBAR1, GPER1, GRK5, GRWD1, GSE1, GSK3A, GSR,
GTF2IRD1, GTF2IRD2, GTF2IRD2B, GYG1, HACE1, HAGHL, HAO1, HAPLN1, HCFC2, HCN2, HCRTR1, HDAC4, HDAC9, HDGF, HECTD1, HES1, HEXB, HEY1, HIGD1C, HIKESHI, HK1, HM13, HMGN1, HNMT, HNRNPD,
HNRNPF, HOOK2, HOXC6, HPRT1, HPS6, HSPA9, HSPH1, HTR2B, HTR3B, HTR4, HTRA2, IBTK, ICA1, ICA1L, ICE1, ID2, IFRD2, IFT88, IGF2BP3, IGFBPL1, IGSF9B, IL19, IMMP2L, ING3, INTS1,
INTS9, IQCJ-SCHIP1, IRS2, ITGAV, ITPK1, IZUMO1, JARID2, JMJD8, JPH4, JUNB, KANSL1, KATNBL1, KBTBD6, KBTBD7, KCNH1, KCNH2, KCNJ8, KCNQ1, KCNT2, KCTD15, KCTD7, KDM3B, KHDC4, KHDRBS3, KIAA0319,
KIAA0825, KIAA1614, KIDINS220, KIF17, KIF1A, KIF21A, KIF26A, KLC2, KLF10, KLHL24, KMT2A, KMT2B, KRABD3, L1CAM, L3HYPDH, LARP4, LATS1, LCORL, LDB2, LETM1, LFNG, LIG1, LIG3, LIMA1, LIMCH1,
LIX1, LMNB1, LNPEP, LOC100129361, LOC728392, LOXHD1, LPIN2, LRCH4, LRIG1, LRIT2, LRP12, LRRC2, LSMEM1, LYL1, LZTR1, MACF1, MAD2L2, MAGED1, MAGI1, MAGI3, MAML3, MAMSTR, MAP2, MAP3K3, MAP4,
MAPKAP1, MAPKBP1, MAST2, MAU2, MAX, MBD5, MCM2, MCRIP2, MDK, MED12L, MED14, MED15, MED16, MEGF9, MEN1, METAP1D, MFSD6, MGAT2, MGP, MICALL1, MICOS13, MIDN, MLLT10, MLLT11, MLYCD,
MMAA, MMP15, MMS19, MORC3, MORF4L1, MPC2, MPHOSPH6, MRPL20, MRPL24, MRPL34, MRPL38, MSANTD2, MTCH1, MTMR14, MTUS1, MUC1, MXRA7, MYADM, MYCBP2, MYLK4, MYNN, MYO10, MYO3B, MYT1L, NAA60,
NADK2, NBEA, NBN, NCLN, NCOA2, NCOR2, NDC1, NECAB3, NELL1, NFIB, NHLRC4, NIPSNAP2, NME7, NMNAT2, NOC2L, NOC3L, NOL3, NOL4L, NPC1, NR2F1, NRCAM, NRDE2, NRG1, NRL, NRSN1,
NRXN1, NTN3, NUCKS1, NYAP2, OBI1, ODC1, OLFM3, OPN3, OR8B8, ORAI1, OTUB1, OXCT1, P2RX3, P2RY2, P2RY6, P3H4, PACSIN3, PAFAH2, PAM, PANK4, PAQR8, PARP2, PBX3, PCBD2, PCBP2,
PCDHAC2, PCGF1, PCID2, PDCD6, PDE3A, PDE4A, PDS5B, PDXK, PDZD2, PDZRN3, PEAR1, PES1, PFN3, PGAM5, PGAP1, PHF12, PHF19, PHF3, PHLDB1, PHOX2A, PHOX2B, PHYHIPL, PIAS4, PICALM, PIK3AP1,
PIM3, PIP4K2B, PLCB4, PLCD4, PLCG1, PLEKHA5, PLEKHA7, PLEKHB1, PLEKHM1, PLLP, PLXNC1, PNMA2, POLR3E, POPDC2, PPFIA3, PPM1D, PPP1R12B, PPP1R12C, PPP1R13L, PPP1R3C, PPP3CB, PPRC1, PRAF2, PRIMPOL, PRKAB2,
PRKCH, PRMT3, PRPF6, PRR7, PRRT4, PRSS53, PRUNE2, PSME3IP1, PTCH1, PTGES, PTK6, PTPDC1, PTPRR, PTRH1, PWP2, RABEP1, RABEPK, RAD52, RALGAPB, RANBP3, RANBP9, RANGAP1, RAPGEF1, RAPGEF2, RARA,
RASA3, RASEF, RASSF1, RASSF5, RBFOX2, RBM17, RBMS3, RD3, RELN, RERE, RESF1, REXO1, RFK, RFPL1, RFPL2, RGMB, RIMS3, RMDN3, RNASE7, RNASEH2C, RNF144A, RNF168, RP1L1, RPA3, RPGRIP1L,
RPL5, RPP25L, RPP40, RPRD1B, RPS27A, RPS29, RSRC1, RTBDN, RTL9, RUNX1T1, RUSC2, RXRA, RYBP, SAE1, SAMD11, SAMD13, SCAF8, SCHIP1, SCLT1, SCML4, SCN1A, SCRIB, SEC22C, SEMA5B, SEPTIN6,
SEPTIN9, SERTAD3, SERTAD4, SESN1, SFR1, SFXN4, SGK1, SH2B2, SH2B3, SH2D4B, SH3RF1, SHB, SHD, SHMT2, SHROOM3, SIGMAR1, SIPA1L1, SIPA1L3, SKIDA1, SKIL, SLC10A4, SLC11A2, SLC12A8, SLC17A7, SLC18A1,
SLC25A22, SLC25A28, SLC25A42, SLC25A6, SLC26A2, SLC27A5, SLC30A7, SLC34A1, SLC35A1, SLC35E2B, SLC37A3, SLC39A14, SLC66A3, SLC6A2, SLC7A2, SLC9D1, SLIT1, SMARCD2, SMIM13, SMPD3, SNAPC4, SNRPB2, SNX19, SNX5, SNX6,
SORL1, SORT1, SOX5, SPATS1, SPHK1, SPIDR, SPOP, SPRYD7, SPSB2, SRCIN1, SRGAP3, SRPK2, SRRM3, SSPN, ST3GAL2, ST6GAL1, ST6GALNAC4, ST6GALNAC5, ST7, ST8SIA3, STAMBPL1, STARD4, STAU1, STC2, STK25,
STMN2, STMN3, STON2, STRADB, STRIP2, STX16, SUFU, SULT1A1, SVOPL, SWT1, SYNE1, SYNPO, SYT7, TANC1, TARBP2, TBC1D25, TBL1XR1, TBL2, TBX3, TCEA2, TCF12, TCF4, TDRD7, TEF, TERT,
TEX22, TFAP4, TGFB1I1, THEM4, THRAP3, THSD7A, THTPA, TIPARP, TJAP1, TLE1, TLE2, TLE3, TLE4, TLR7, TM2D1, TMCC1, TMEM11, TMEM121, TMEM126B, TMEM14A, TMEM204, TMEM232, TMEM237, TMEM259, TMEM45B,
TMEM63B, TMEM9, TMT1A, TMTC1, TMTC3, TMUB1, TMX4, TNFAIP1, TNFRSF19, TOB1, TOM1L1, TOMM40, TOMM70, TPM1, TRAF5, TRAPPC9, TRIB1, TRIM55, TRMT2A, TSHZ2, TSHZ3, TSNAXIP1, TSPAN17, TTC21B, TTI2,
TTLL4, TUBA1C, TUBB3, TUBB8, TUBGCP2, TUG1, TUSC3, TVP23B, TVP23C, TYRO3, TYRP1, UBAP1, UBE2I, UBE3B, UBR3, UCKL1, UNC5A, UPP2, UQCR10, USO1, USP1, USP40, USP5, USP9X, UTP11,
VCF2, VDAC1, VIP, VPS13C, VPS26C, VRK1, WBP2, WBP4, WDR20, WDR37, WDR74, WTAP, XRCC5, XXYLT1, YARS2, YPEL5, ZBTB1, ZBTB18, ZBTB2, ZBTB40, ZC3H10, ZDHHC2, ZFHX4, ZMAT4, ZMYM2,
ZMYM6, ZNF140, ZNF148, ZNF181, ZNF223, ZNF224, ZNF226, ZNF263, ZNF280B, ZNF318, ZNF331, ZNF335, ZNF354A, ZNF354C, ZNF420, ZNF444, ZNF529, ZNF582, ZNF583, ZNF605, ZNF608, ZNF713, ZNF714, ZNF736, ZNF790,
ZNF829, ZNF891

Study: PMID:30127528
